# substantia propria of cornea development

Organism: Rattus norvegicus
Source: Gene Ontology annotations
Aspect: biological process
Evidence codes: ISO sequence orthology

The process whose specific outcome is the progression of a substantia propria of cornea over time, from its formation to the mature structure.

Genes annotated directly (4):
- Kcnq2 (potassium voltage-gated channel subfamily Q member 2): acts upstream of or within, ISO
- Kcnq3 (potassium voltage-gated channel subfamily Q member 3): acts upstream of or within, ISO
- Tgfb2 (transforming growth factor, beta 2): involved in, ISO
- Zfp469 (zinc finger protein 469): acts upstream of or within, ISO

Identifier: GO:1903701
Synonyms: corneal stroma development; stroma of cornea development
Parent terms: is a animal gross anatomical part developmental process
